Organism: Mus musculus
Source: miEAA, GO Annotations indirect mature

microRNAs (36):
- mmu-let-7b-5p
- mmu-miR-1192
- mmu-miR-1193-3p
- mmu-miR-132-3p
- mmu-miR-139-5p
- mmu-miR-149-5p
- mmu-miR-15a-5p
- mmu-miR-181a-5p
- mmu-miR-1843a-5p
- mmu-miR-194-5p
- mmu-miR-1967
- mmu-miR-212-3p
- mmu-miR-224-5p
- mmu-miR-24-3p
- mmu-miR-26a-5p
- mmu-miR-3082-5p
- mmu-miR-30e-5p
- mmu-miR-3105-5p
- mmu-miR-324-3p
- mmu-miR-329-3p
- mmu-miR-335-3p
- mmu-miR-362-3p
- mmu-miR-425-5p
- mmu-miR-495-3p
- mmu-miR-509-5p
- mmu-miR-5099
- mmu-miR-511-5p
- mmu-miR-5113
- mmu-miR-5135
- mmu-miR-532-5p
- mmu-miR-665-3p
- mmu-miR-692
- mmu-miR-709
- mmu-miR-743a-3p
- mmu-miR-743b-3p
- mmu-miR-7b-5p

microRNA set: mitochondria-associated endoplasmic reticulum membrane (GO:0044233)
